nucleosome assembly (GO:0006334)
Danio rerio, FishEnrichr library GO Biological Process 2018

Set type: genes annotated to a Gene Ontology biological process

Genes (21):
cabin1, cenpa, chaf1a, chaf1b, h3f3a, hira, hist2h2l, naa60, nasp, sart3, si:ch211-113a14, si:ch211-190p8, si:dkey-108k21, si:dkey-23a13, si:dkey-261m9, spty2d1, zgc:112234, zgc:113984, zgc:173552, zgc:173585, zgc:194989
